ARL14EP (Homo sapiens): relations recorded in MSigDB transcription factor motif sets

ARL14EP has its expression controlled by LEF1; NF1; TP53.